Organism: Homo sapiens
Source: Harmonizome dataset Pathway Commons Protein-Protein Interactions
Set type: interacting protein
Association: protein-protein associations from low-throughput or high-throughput protein-protein interaction data
Measurement: association by data aggregation

Genes (1194):
MED10, HNRNPU, CLCF1, DHCR7, ETV6, ELL2, STK24, HNRNPM, CHD7, NBPF8, DHRS7, DIMT1, EXOSC6, CLINT1, PSMD11, DOCK2, KANSL1, TTK, USO1, EPAS1, SMC4, BRD8, FANCI, TFRC, ZC3HAV1,
EIF3I, H2BC12L, MED9, MRPS15, RPL31, RPS20, SPEN, TAF8, SMCHD1, BCAS2, SRP72, DMAP1, HSD17B12, VCP, PRDX4, TBL1XR1, VIM, GTPBP1, TRIM28, GTF3C4, AURKA, CNN1, RING1, WAPL, FEN1,
RANBP2, TOR1AIP1, ARL8B, DOK6, SMARCD1, SEMG2, HTATSF1, DYNC1LI2, CTNNB1, DDX52, SF3B4, MSH6, RFC1, RBM45, MED19, MED12, COPB2, MTX1, LRRC1, POLR2H, BCAP31, APLP1, ERC1, BRD2, DDX42,
WDR5, PTGES2, RCOR1, KPNA2, POLR2C, TUBGCP4, SPTAN1, WNK4, RPL4, RRP12, DEPDC7, DYNC1I2, SMARCE1, RBBP4, CCT8, TUBA3E, ANKFY1, ELAVL1, SMARCC1, UBC, SPRR1B, MACF1, PCF11, CLASP1, NDUFS2,
ORC3, MED29, EHMT1, NSF, CNOT12, RPA1, SCFD1, MED6, ARFGEF1, TUFM, PSMD2, DDX19A, APLP2, MORF4L2, SMARCB1, RAD21, POLR2A, GNL2, SMC1A, ZC3HC1, RPLP0, VPS51, HSPA6, STK31, TAF10,
SCAMP3, RPS18, MED25, FLG, NUP93, EEF1A1, MYLK2, MON2, PSMC1, MOGS, NBN, YWHAB, ORC2, SIPA1L2, DDOST, B3GNT1, HNRNPF, SRSF1, STN1, HEATR1, NCBP1, USP48, MED7, NFIC, RPL8,
MRPS22, KIF21A, NCLN, NIBAN2, UBE2M, PES1, RPL14, CERS1, TOMM70, WRNIP1, PAXIP1, TRIP12, MED17, NRIP1, NUP153, ABCF1, NCAPD2, RPS13, GTF3C1, TTI1, DDX20, ATRX, MSH2, MTA3, SACM1L,
SMARCC2, DDX41, RAI14, TAF12, BABAM1, ARPC2, DBN1, GEMIN6, HNRNPH1, IK, PRKDC, ATAD3A, IPO9, RBM7, KANSL3, ARHGEF2, KIF2C, RPS17, HERC2, MCRS1, ACAD11, CSTF1, EAF1, GDPD1, LIMS1,
EXOC3, PTPN23, GPN3, TMX1, USP24, SNUPN, THOC6, MRPS6, SNRNP200, PPM1D, DNM1L, ELL, POLD1, TUBB, METTL13, RAB5B, SRSF6, GOLGA4, ASB2, SCYL2, MAGEE2, MAP2K3, RRP1, PCBD2, INTS13,
KNL1, STAG2, EIF3G, EIF2S3, CTNND1, TMPO, TUBA4A, GNAS, PSMD3, MORF4L1, HELLS, SMN2, PRPF40A, BCL7C, NUDT21, SFPQ, SMTN, FANCD2, DDX5, TAF4B, DNAJC13, ZC3H18, YWHAE, OXSR1, DYNC1LI1,
CYP51A1, HCFC2, DDX39B, FXR2, SND1, HIP1R, HNRNPA2B1, DDX21, PSMC2, SNW1, VASP, DPM1, NUP205, ELL3, PPRC1, SIN3A, DLGAP4, TUBB4B, PKN2, CAD, DOCK8, ILF2, FAF1, EPPK1, SMC3,
ACTL6A, RBM25, ESYT1, EIF4G2, LRRC59, VRK1, NUP210, PSMD13, UBE3C, CAND1, RBM4, TAF13, TNFAIP8, COPS3, DDX47, UBE2N, SEC22B, BRD7, RBBP5, RPS4X, ARGLU1, GOLGB1, NLRX1, PWP1, ESYT2,
EXOC4, RAB11A, NRF1, RAD18, ATP5F1A, GNA14, MLLT1, HSPA9, DDX19B, GIGYF1, KIF11, POLR2I, CDKN2AIP, RPS25, CTTN, STAT3, PUM2, CPSF2, MED24, RRBP1, SHOC2, CPSF7, MYH4, LRWD1, TPR,
NOP58, PSMC5, IPO8, CHEK1, BUB1B, IL25, PDLIM7, LAD1, SRSF5, TMEM161A, SUCLA2, HNRNPA0, STAG1, VPS41, USP10, YEATS4, BZW2, VMAC, BLM, FASN, FLNB, PPP6C, ARF4, TBP, KPNA1,
AGPS, RPL36, EIF2S1, ERCC1, CCNC, EEFSEC, RUVBL2, RAE1, OLA1, RACGAP1, TUBG1, MIDEAS, SRSF2, CDC27, CLP1, RPN1, XPO6, AP2M1, COPS6, COPS2, DDX6, USP39, PTCD3, HCFC1, RPAP2,
CSE1L, HSPA5, MED26, ABCF3, SRP68, PURB, SNRPE, ATM, GFAP, EBNA1BP2, VPS33B, RNF17, ERCC6L, TIMM50, UMPS, RPS4Y1, STAB1, HBS1L, ZSWIM9, PPP2R1A, PNN, COPA, HDAC2, APMAP, SNX2,
HNRNPC, ETF1, CCNB1, RMDN3, LENG9, UPF2, ACSL3, NELFB, LYZ, POLR3D, TNPO1, HSP90AB1, MED13, HSP90AA1, DNAJA2, MYO15B, SNRNP40, PABPN1, ACSL1, DRG1, COPG2, MYH9, RPL18A, EXOC5, PYCR2,
CNOT10, HSP90B1, SF3B2, RALY, FBL, YBX3, ILF3, KHDRBS1, EHD1, NF1, SF3A3, FDFT1, MTDH, FIP1L1, CDC73, HAX1, P4HB, AFG2B, PUM1, RPL22, CGN, PRKAG1, CHD3, DHX15, KANK2,
ARID1A, UBR3, GTF3C5, EPB41L3, SYNGAP1, DCTN2, ARHGEF1, ANAPC7, UNC45A, ACTR2, ZNF512B, PSMC4, HNRNPCL1, HNRNPK, LPCAT1, NKRF, NSUN5, TTN, WDR18, FLNC, UBN1, ANXA11, TNFAIP2, MRPS17, RPL13,
CNOT1, DYNC1H1, RFC4, XPO1, EXOC2, HLA-C, MED14, ESR2, MRPS31, YTHDC2, MED15, ANAPC5, MED20, TAF5, ERAL1, ARG1, RPL12, RUVBL1, MLH1, PARVB, CSK, ITPK1, PBRM1, POLR3E, H4C6,
MYO1D, MRPS5, BRD4, DIDO1, TBC1D15, PLA2G7, ARCN1, API5, NUP107, CSTF3, HECTD1, CDC16, XRN2, CHERP, TRMT112, EPS8L2, UPF1, PIK3R4, GAPDH, CHM, RPA3, INTS3, AURKB, CHD4, ACTN3,
GOLGA2, SCCPDH, PSMC6, COPG1, MTREX, SNRPD1, RSL1D1, KATNAL2, PRKAR2A, GLUD1, NCOR2, MYBBP1A, PTBP2, DIAPH1, BAIAP2L1, DHX9, RFC5, THAP1, UBL4A, RRP1B, PRPF8, RPS27L, GCC2, PCNT, THOC2,
PSMD12, HSPA12A, APP, TRIP13, NELFCD, VDR, ELP1, RPF2, SF3B1, ZNF326, HSPA1B, DOCK5, HAUS7, CLPX, ACTR1A, HDAC6, DDX17, TM9SF4, GPAT4, MLKL, LRRC47, NOL8, LUC7L2, WIZ, BUB1,
FTSJ3, FUBP1, CCNT1, SPTBN2, IPO7, CTNNA1, RNF130, PELP1, HNRNPA1, TAF11, WDR33, KRI1, GATAD2A, SFI1, CDK3, COPS5, PELO, SEH1L, SREK1, CDK9, RBMXL2, NEBL, TRRAP, NR2C2, NUMA1,
STT3A, SF3A2, CDK11B, EIF2A, CDK19, MRPS27, ADNP, TADA2A, ECT2, GULP1, ACSM2B, HM13, SEC31B, MAP2K4, BRIX1, OSBPL8, KDM1A, RTCB, U2AF2, MED27, RPL23, SQSTM1, RECQL5, EIF4A1, RPS3,
UTP14A, PRPF6, DDX39A, EAF2, CAPRIN1, TUBA1B, P3H1, TMLHE, CCT3, DHRS7B, ANAPC2, EIF2S2, CLPTM1, EXOSC10, DDX46, CAPG, RAD23B, APBB1IP, TRMT1L, TWF1, RAB2A, U2AF1, NOMO1, ZFR, MAD1L1,
RPS7, DNAJA1, SHROOM3, KMT2D, RFX1, ZNF638, MYL6, SRSF7, HR, PCBP2, LETM1, FYTTD1, LARP1, CPT1A, CWC15, IPO5, CPSF6, SSR1, RANGAP1, DIAPH3, AQR, MED11, UBE2Q1, FAF2, RFC2,
RBMX, BCLAF1, CANX, HLTF, SMARCA2, TCP1, MRPL44, AUP1, EPS15L1, TOGARAM1, PARP4, CDC20, H1-2, MBD3, RPL3L, NUCLEOLIN, RPS24, EXOC1, GNPAT, RBM43, TLN1, MDN1, MED13L, TUBA1C, NUP37,
UBTF, NUDC, GNL3, APOD, ZFP91, RIOK1, CCT6A, GTF2I, WDR62, G3BP2, LACTB, TRUB1, RAB8A, ELF2, HDLBP, TRIP4, LRRC40, HNRNPAB, EIF3H, GOLGA3, CCT7, SNRPA1, PTBP1, GSDME, PROSER2,
PLEC, MVP, MYH13, HSPA1L, PUF60, RPL7A, SEC23B, HACD3, PGRMC1, SPTLC1, INTS12, MED22, ACIN1, RNF2, RPS14, POLR2L, SUGT1, MED23, PKP3, YLPM1, RPLP0P6, BZW1, RTN4, DNTTIP1, AP3B1,
ATP5PB, TAF7, MAGED2, DPF2, ZNHIT3, CCT4, HSPB1, RNPS1, RDH11, CLPB, DNAJB12, FAM120A, MED18, EDC4, KPNB1, SRP54, PCBP1, GEMIN4, IQGAP1, TBCD, RPA2, POLE, YWHAZ, RAVER1, RPS6,
HSPA8, RPL10A, LMO7, RAB4A, GTF3C2, MYO3B, PSMD1, SYNCRIP, MRPS21, PRPF31, HUWE1, CARD10, SHC1, NIPBL, PRDX3, PSMC3, RBBP7, BAG2, SCN1A, UBR5, BUB3, FOXJ3, ZC3H13, HADHA, PURA,
PRP4K, SUPT16H, YY1, RBM47, INTS8, PARP1, TRAFD1, MRPL45, ATG2A, DNM2, MED28, SLC7A6, MYH14, ACTN1, ILK, PREPL, AHCTF1, ATP2A2, SLC7A5, GTPBP4, NDUFS3, RBM14, TMED9, ARFGEF2, BICD1,
MED1, EEF1A2, GCN1, GATAD2B, RPS16, RPS6KA4, SENP3, SRSF4, ARAP1, UBB, MRPS9, DDX23, EPB41L5, NCOR1, MPP2, PPP1CA, PICALM, CDK1, RPL17, IPO4, TMOD3, TUBGCP3, NSDHL, MAP7, KIF4A,
SRSF11, SURF6, SLC25A5, RPL3, SNRPA, SNAPC4, UBA5, ABCC5, PRCC, TUBB3, BID, NUP155, PLK1, TAF2, SEC61A1, ACTR3, ATP5PO, LMAN2, CUL1, NONO, SRRM1, HNRNPH2, LAMB1, TAF5L, UBE2S,
EMD, TAOK1, SF3B3, AFG2A, TUBB1, RPS19, HNRNPD, NIPSNAP1, PRRC2C, CCDC106, TAF4, POLR2J, VPS36, POLR2E, QKI, EXOC7, NOP56, AP1B1, SNRPB2, NDE1, TAF6, KPNA4, FAR1, RAB14, CNTRL,
LUC7L3, PSTPIP2, NRG1, CLASP2, HP1BP3, ATP1A1, RPS11, PDCD6IP, CWC27, ZCCHC10, CAPZA1, RDH13, FBXW7, PTBP3, CPSF3, YWHAQ, CCNT2, MRPS35, LAS1L, LIMA1, PABPC1, PPIG, MYH7, NDC80, PABPC3,
KTI12, YME1L1, AFF1, SRP19, NCOA3, EWSR1, SNRPD3, TAF9, ESR1, SRSF3, COIL, DCD, SPTLC2, PABPC5, EIF4A3, ACTB, COPB1, ATP1B3, PRPF19, GSPT1, HEATR4, GSN, LMNA, EIF2B4, RPL32,
MYH7B, COMT, EHD4, SMC2, CCAR1, STAU1, AKAP8L, DDX1, SCAF8, NOC4L, SERBP1, KAT5, DDB1, PFKM, SEC24C, TOX4, RBM10, VPS33A, WDTC1, MARK2, SEPTIN9, RPS9, AFF4, NPM1, RBM15,
FMR1, SLC25A3, CPSF1, ATR, NCAPH, AFG3L2, TLN2, ROCK2, CNOT3, PFKP, TPX2, EIF3B, DDX50, ARF5, RAB6A, LONP1, HDAC1, ATP5F1B, POLR2B, RPL13AP3, RBM28, RPL24, FERMT1, TCOF1, ATP2B4,
MED12L, MKI67, SMARCA5, HNRNPR, TAF3, LMBR1, TEX10, CHD9, PGAM5, GMPS, AKAP8, MED8, ATAD3B, EIF3E, HNRNPA3, ARFIP1, SF1, U2SURP, AIFM1, ACSL4, DSP, EPHX1, POGZ, LYAR, ANLN,
NR2F6, SCRIB, CHD1L, SSUH2, DDX3X, NOLC1, CKAP5, KIFBP, CBX4, TUBGCP2, NCAPG, PPT1, TIAL1, CDC5L, NFKB2, DOCK1, NAT10, INTS6, POLR2F, SNX12, PRPH, MELK, CDK12, POLR2K, STT3B,
BAZ1A, CIP2A, RIF1, MRPS2, FHOD1, SEPTIN7, UCHL5, CTDP1, DICER1, TARDBP, MED21, ZBTB9, GPS2, PHGDH, HIC2, NEFH, CYB5R3, FUS, SRPRB, CCT5, TRIM24, PRPF3, RAD50, XPO5, SUMO1,
DTYMK, PTOV1, TAF15, MAP2K2, RPS26, LRPPRC, EFTUD2, YWHAG, TTC21B, TRAP1, MAP2K7, RPL29, SART1, PAK1, SRRM2, CMSS1, PIP, RPL19, PPP2R1B, CHD8, PPFIA1, PIKFYVE, AP2A1, THOC1, MED30,
PAK4, TANC2, CCT2, ANXA7, TRIM21, RFX5, DAP3, MYO1C, TSG101, RFC3, VAC14, POLR1E, SPAG5, EIF5B, RPL23A, DHX8, KLHDC2, EIF2D, SPTBN1, ZNF281, PRKRA, CPNE3, ATF7IP, SF3A1, ZBTB7C,
PARVA, POLR2G, RIMS2, CDC23, RBM17, NACC1, MTA2, SEC23A, RPS6KB2, POLR1C, INTS1, SUPV3L1, MRE11, BTAF1, AHNAK, ATP5F1C, PGRMC2, SLC3A2, VAT1, KIF27, THRAP3, MED31, MATR3, ENAH, RAB5C,
RNF32-DT, ALDH3A2, HSPD1, RXRB, LDLRAP1, DNALI1, PABPC1L, SYMPK, EXOSC4, NR2F2, PTPN1, NUF2, AZGP1, SPOUT1, CLCC1, GTF3C3, RAB7A, MED16, RBM39, SETX, DCTN1, POM121, EIF3L, AKAP9, TAF1,
CDK8, RPL36AL, POLR2D, SCO2, HIRA, GNB3, ATAD3C, DDX31, ANAPC1, XRCC6, EIF4A2, RPL7, SNRNP70, PLRG1, UBA52, RACK1, CPSF4, SMARCAD1, CLU

Gene list: MED4
mediator complex subunit 4. This gene encodes a component of the Mediator complex. The Mediator complex interacts with DNA-binding gene-specific transcription factors to modulate transcription by RNA polymerase II. Alternatively spliced transcript variants encoding multiple isoforms have been observed for this gene. [provided by RefSeq, Jul 2012] (NCBI Entrez Gene Database, 29079)
Link: http://www.ncbi.nlm.nih.gov/gene/29079
